# epidermal growth factor binding

Organism: Canis lupus familiaris
Source: Gene Ontology annotations
Aspect: molecular function
Evidence codes: IBA biological aspect of ancestor; IEA electronic annotation

Binding to epidermal growth factor.

Genes annotated directly (1):
- EGFR (epidermal growth factor receptor): enables, IBA; IEA

Identifier: GO:0048408
Synonyms: EGF binding
Parent terms: is a growth factor binding; is a hormone binding
